Gene set: IMP3
Species: Homo sapiens
Database: Enrichr library huMAP
Set type: proteins that physically interact with the named protein or belong to its complex
Resource: http://proteincomplexes.org/

Genes (12):
- LYAR (Ly1 antibody reactive)
- RBM28 (RNA binding motif protein 28)
- DKC1 (dyskerin pseudouridine synthase 1)
- IMP4 (IMP U3 small nucleolar ribonucleoprotein 4)
- NOL10 (nucleolar protein 10)
- MPHOSPH10 (M-phase phosphoprotein 10)
- RPF2 (ribosome production factor 2 homolog)
- TENT4B (terminal nucleotidyltransferase 4B)
- LARP7 (La ribonucleoprotein 7, transcriptional regulator)
- MYBBP1A (MYB binding protein 1a)
- DHX30 (DExH-box helicase 30)
- RPS5 (ribosomal protein S5)
